Organism: Homo sapiens
Source: Enrichr library GO Cellular Component 2026
Set type: genes annotated to a Gene Ontology cellular component
Resource: http://www.geneontology.org/

Genes (9):
- HAPLN2 (hyaluronan and proteoglycan link protein 2)
- HAPLN1 (hyaluronan and proteoglycan link protein 1)
- VCAN (versican)
- ACAN (aggrecan)
- HAPLN4 (hyaluronan and proteoglycan link protein 4)
- TNC (tenascin C)
- HAPLN3 (hyaluronan and proteoglycan link protein 3)
- NCAN (neurocan)
- BCAN (brevican)

Gene set: Perisynaptic Extracellular Matrix (GO:0098966)
